NIPBL (NIPBL cohesin loading factor) (part 1 of 4)
Homo sapiens, TFLink, small- and large-scale evidence

Targets (12992):
ZWINT, MAP3K21, EFNB2, TRAJ32, CFP, GK, SMIM7, RABGAP1L, FAT3, FAM13B, ATP6V1F, FICD, TICRR, MRPL3, CSNK2A2, ACOXL, HOXD11, PDAP1, EPYC, DDX23, PEX3, IDS, NAGPA, FDXACB1, ZNF26,
IRAK1BP1, H2BC17, FBXO8, C5orf22, TMEM139, GLI1, ZNF460, AKR7A2, THBS1, PPP1R3E, DHRS4L2, TMEM120B, IL11, BCL2L1, BMP7, SNX19, ODR4, YBX1, DRC10, POC1A, H2BC5, TNIP3, SACK1E, CHST14, TBCCD1,
STC2, ARMC6, CFAP99, PIP4K2A, E2F5, SERPINB5, LSMEM1, TRADD, ALAD, HSPA1A, SIRT4, NADSYN1, SLX9, PTCRA, KANK3, DGLUCY, N4BP2L1, OR2D2, CA13, HAT1, CCNE1, ACTB, ELMO2, KDM5B, CYB5D2,
IDUA, C11orf98, BFAR, TUBB2A, CISD1, MRM1, TMEM167B, MSMO1, SLF1, ZNF83, GCHFR, HMGXB4, BRK1, PTPRU, TTC7A, SLC16A3, ELAPOR1, WASHC2A, LEKR1, BAD, NAA80, PLIN3, HAO2, ZNF821, CCT8,
TLR7, ZNF783, HOXB2, RAD51AP2, PFN2, SLC30A5, SCN1A, TTC17, LRRN2, ACBD6, SGSM3, AMD1, MARCHF9, DCTN4, SLC29A3, PMFBP1, PPP1R9A, SLC71A3P, TOP1MT, ZCRB1, CORO6, GLIPR1, RGS4, DNAAF2, CATSPERG,
CHCHD2, DDX52, PSD, RASA4, BMP8A, GSTK1, CCDC112, INKA1, CDC23, ENAH, CFAP46, SNX4, TMEM217, OTUB2, DDX28, LDLRAP1, GLB1L3, EMC6, ZNF329, TRIM8, OPN3, CLMP, STIL, SSBP2, DIDO1,
MISP3, ADGRB3, TRIM45, PPP1R36, TP53BP1, NBAS, STARD8, NEIL3, PHF20, TUBE1, NELFCD, CIAO1, CHRM1, EYA4, TRPM7, TFAM, NANS, DEPDC1, LRRC1, CMC1, SLC35E4, ZNF514, OPN5, RGS1, DOCK5,
SCP2, DLEU1, UXS1, VLDLR, TEF, LRFN3, ARL15, MPHOSPH6, SERF2, ALKBH6, CHURC1-FNTB, TOM1L2, LOC730098, GATC, USP36, RBKS, HMGCR, COX6A1, VPS28, SLC38A6, BDP1, NPC2, CCND1, ZBED11, SEH1L,
RAB1B, AGK, PPFIA3, STK32C, C8orf76, TYW2, HIF1AN, SEC24A, TRIO, SERPINI1, AKAP11, EFCAB5, CLGN, ACADL, OR2A14, RASL11A, NR2F2, FLT3LG, CAMSAP2, LDAH, RCC1, APH1A, CDK2, RPLP0, ZNF682,
HSP90AB1, KCNMB4, PGAM5, SLC17A3, ATP6V1B2, GATAD2A, GNAS, TMEM138, FOXK1, AP4S1, ZNF575, CHUK, APOBEC3H, MTF2, ALDH9A1, SSBP1, MYO18B, IER5, SLC66A1, TERT, PPIG, IWS1, SYTL5, BRD3OS, HPGD,
MCAM, TAF1A, LOXL1, SMIM31, NOB1, ZNF550, STRN3, TUB, DCAF7, REEP2, GGT7, NOS1AP, TMEM184C, CALCRL, LATS1, GRTP1, TRIP4, DKK1, TM4SF19, RAP1A, DDX42, PHYHIP, CYP2E1, NDUFA9, RBCK1,
U2SURP, PIF1, MOV10, VRTN, GJC2, RDM1, CALD1, CITED2, LRP4, NOP56, KLHL26, MEI1, MXD4, CCDC32, TASL, TOR1AIP2, ICAM2, B4GALT7, SAMD3, PRB2, WNK1, ZNF346, TRIM36, NAA20, TRAV38-2DV8,
SPAG7, CCDC148, PNMA8C, IMPA1, ZCCHC24, ZNF557, LRP5, STRN, FHOD3, SLC41A3, FGL1, RTCB, MDH1B, UROS, NOP10, KCNAB1, GNB5, ACRBP, GYG1, STX18, FHIP1A, VPS33B, GOLPH3L, DLL1, WHR1,
CISD3, ARHGEF25, RNF39, TOB2, TEAD1, PIK3CA, TBX1, KLF4, SNAP29, MT2A, ANGEL2, ZC3H8, ACACB, NR1D2, EPS15, SNRPD3, ANKRD50, CLCN3, KIZ, TSG101, SELENBP1, TLN1, OVOL1, PRR3, BAALC,
ZDHHC14, SLC35D2, CCDC83, PI4K2B, ROGDI, WTAP, HMGXB3, INTU, L3HYPDH, CEP85, SETDB1, BOLA3, KCNMB3, CDON, CEP192, SP7, TMEM106C, USP20, SLC2A3, ATG2B, OPHN1, SLC37A3, RNF157, FOXD3, ARHGAP1,
CELF2, CHST12, GIPC2, MED16, LIMK1, SMG5, ERVMER34-1, TSHZ1, ANKRA2, MAOB, SETD9, CD74, FAM8A1, GALNT7, NRXN3, SPC24, BPGM, SYAP1, FERMT3, CNOT2, CCDC25, ZDHHC18, CHM, NKTR, ARHGAP45,
SNAI2, GVQW3, KLHDC8B, CIDEB, TEX48, EFCAB10, PIM3, MYO5A, IFT20, B4GALNT3, SLC35E2B, GRPEL2, LYSET, RNF169, CFAP298-TCP10L, FCMR, CREB3L3, SYCE2, RGS2, ITGB1BP1, FANCF, ZNF773, CUL2, NFIA, YME1L1,
B4GALT5, ITM2A, RTN4RL2, UBB, NUDT18, ITCH, RCBTB2, KDM5C, CD63, DEPDC4, C19orf47, PDIK1L, MOCS1, KIAA1328, TTC4, LIMD2, C4orf51, MIS18A, RAPGEF6, USH1C, STRIP2, DCLK1, TMPRSS4, VEGFC, NAPG,
LEPROT, SAMD15, DUSP4, CFAP69, PUS10, FBN1, SLC26A11, ZNF583, PARPBP, TUBA1A, GALNT8, EXOSC7, CCNT2, STXBP3, RAB38, MED6, SH2B3, SLC67A1, CENPS-CORT, MEIS1, CGB1, WDR91, UBTF, PLEKHH1, LNX2,
ASCL5, ISLR2, PSME4, PTK2B, SUGCT, SPOCK2, KLHL23, DPM2, COX7C, FMNL3, RPL22, FAM131A, TMSB4X, ERCC8, GOSR1, CNTN2, RTKN2, CCAR2, COX5B, CCDC134, ARF1, PALLD, CD48, SHANK2, ADAMTS20,
AFDN, FAM168B, ZNF10, STAMBP, TSC2, CIC, EEF2KMT, RWDD3, DNAJA1, ABHD13, CLU, ARHGEF26, PGP, CEL, IFNGR1, MAD2L2, RRP8, SIX4, PARP8, FAM24B, RNASEH2C, SH3GL1, CENPA, CCN2, CARHSP1,
PPM1N, RWDD1, TTC23L, SCD, LY6K, WDR77, TRAJ11, TMEM221, CXXC1, LSM1, RPS19, MGAM2, CYSLTR1, ELAC2, ZSWIM7, VWA8, ERP44, ARHGEF38, ARK2N, CCDC74B, PHF23, EBF1, TSC22D2, NAV2, LUC7L3,
PHIP, DLD, TRBV27, SRXN1, MTERF4, UXT, SNRPA, UBFD1, OSGEP, MRPL30, SCRN1, RFC1, SPPL2A, FANCC, MS4A7, WLS, MCUB, MT-CYB, CRY1, PROCR, CCR3, PSMB5, MTRF1L, SYTL1, DPY30,
SLC12A5, DDX19A, TIA1, CHERP, STAP2, SQSTM1, CNOT12, IGLV11-55, TAPBP, SRSF8, GINS4, SCPEP1, KREMEN2, SUGT1, MPEG1, TCIRG1, TCERG1, SEC63, SPATA1, SF3A1, POP5, PDE7A, ITGA3, WNT2B, SLC35D4,
NAA30, TNC, KIF13A, MDM2, TMEM182, MYO1B, CNGA1, TSTD2, KIAA0040, NEK7, ERFE, SNX30, EML1, ZSCAN9, TIMP2, GSK3B, CCDC92, FAM177B, COQ8B, SMAD6, DPH6, ZNF408, SPIN3, GTSF1, MIB2,
NGDN, NOP9, CCBE1, CDK5R2, PARP14, DNAJC27, UBE2L5, PRKCD, PTPRK, DVL2, ERP29, OTUD7B, MOB1B, ACOT9, UBALD2, ZFP91-CNTF, RSAD1, FRMD3, SCN1B, SPATA6, ZNF324, ZBP1, MACO1, EIF3K, MARS2,
CDCA8, SREK1IP1, BEND3, SLC50A1, CEP43, GEM, POLA2, TRBV14, CHL1, PDCL3, PARP11, LMX1B, PRKAR1A, SAMD9L, RNF43, RAB5IF, TIMM50, NDUFA12, NAXD, USP19, PJVK, ADD3, ATG101, DRG2, CSNK1E,
POP7, COASY, PEX1, ERMAP, LRRC27, C12orf76, KLHDC4, RCOR2, CUL3, HSPBAP1, GPN1, FDX2, ZNF808, TSEN34, ARL2, USB1, TVP23C, SLC25A30, DRC3, ANAPC1, DRC7, APLF, UBE2E2, RHBDD1, CCDC97,
BFSP1, AP2M1, ITPR2, GPR173, LAGE3, ZNF616, GPR3, APIP, IQUB, ZNF653, MYBPHL, PIGP, DEFB119, ZNF589, ATP6AP1, PCID2, THRAP3, ASPSCR1, FGF20, SLIRP, METTL2B, SMCO2, PDCD2, ZACN, GSTCD,
SLC2A13, SNRNP48, TPD52L1, WDR35, NEK10, SNX25, MAST2, BUD31, MAP2K7, CEP68, DEGS1, CEBPE, NUFIP1, UBE2H, DUSP18, FAM111A, PCYT2, CDKAL1, KCTD20, IP6K2, KLHL8, HADHB, CYP2R1, DNAAF9, DNMT3B,
DOCK6, SNX5, PRPF39, CCNB2, SLC25A20, GPR183, PHYH, PPP4R3B, RPIA, SPZ1, ASB13, FAM217B, SLC38A3, ZNF654, SYMPK, PPP1R3F, MTF1, DBF4B, GTPBP2, AGO2, PIP4P1, TMEM143, COX20, FAM81A, USP53,
BRF2, WDCP, RABEP2, RPS19BP1, ZNRF1, H2BC21, XK, HLA-DQA1, USP46, PTPRG, ARPC5L, LRRC37A3, SH3GLB1, ACADS, TACO1, HEG1, SH3YL1, SLC30A6, MRM2, BCAR3, MGMT, IFTAP, RIF1, LINC02898, RIOK3,
TEX56P, TMEM161B, GLCCI1, CD151, MZT1, FAM193B, RFX2, CLUH, KNL1, SLC22A4, PDHA1, GSPT2, LIN7B, SLC41A2, JUP, SPAG4, NR2F6, SMARCAD1, PIK3CB, SRPK1, FAM216A, APPL2, HAS2, SLC35D1, TRMU,
CNR2, NPRL2, PPP2R5A, ART5, PAK4, DNAJC25, POLR2C, ASCC1, RAP2A, MEF2D, SCNM1, TPM1, ATP6V1G2-DDX39B, METRNL, FRG1, C11orf68, ZKSCAN4, ITGAE, TRIM47, MVK, ATF7, PIN1, ZNF275, CDC73, HFE,
HARS2, MAML1, TSTD1, PHF14, PPP5D1P, BYSL, HELLS, MOCOS, MTUS1, CNOT6, G0S2, FAN1, RPL7A, CAPZB, ARHGAP11B, SAXO6, SYTL3, CRB2, NKPD1, CHRNB2, ZNF189, MAU2, PPTC7, TTC27, AKT1S1,
SLC5A6, PITPNA, DNAJC16, TNFSF15, MYBL1, MED29, SRSF9, HAP1, KNTC1, IL20RB, LGMN, SLC60A1, EFNA1, AFF3, HAUS8, APPBP2, GOLGA8B, DUSP12, PRPF38A, RPL17, COTL1, ABI3BP, COL4A3, ATRN, CFAP73,
CPD, PICALM, CBLB, GRB10, ANAPC11, RBL2, RAMP1, ZNF207, C19orf48P, NTMT1, MKKS, ACCS, RSU1, PITPNM3, MTFMT, MRPL43, OR56B4, SLC25A5, LCMT2, MED19, LAMB3, GTF2E1, ANKRD49, GLIPR2, RCOR1,
IMPACT, RFFL, SNRPB2, TMEM181, ZNF227, SRSF4, CDKL1, CCDC61, TCF19, P2RX5, PLSCR3, BHLHE22, MID1IP1, DHX15, SLC12A8, P2RY10, CDK19, TUBD1, ZC3H6, THEMIS2, EPHB2, KCNA3, BLOC1S4, EYA3, CLIP2,
PDZD2, DNER, CD99L2, UGGT1, TUSC3, ZSWIM1, GADD45A, AP5M1, OXTR, SEC14L5, PRR14L, RPL28, PARD6A, CIB1, NIPBL, CREB3L2, TELO2, YWHAB, CREB3L4, MERTK, SLC4A2, RPSA, PLXND1, CASP9, KCTD11,
ADRA2C, RINT1, MRPL48, AP3D1, TSSK6, STARD4, DPP9, ISL1, CPTP, SPEG, OTUD4, FLCN, ELP1, ACER3, METTL6, ZNF774, VMA12, AACS, QTRT1, SORD, SLC1A5, CCZ1B, NINL, PTOV1, VPS13A,
PDE4C, POT1, ZBTB37, RSRC1, EIF3I, RCSD1, TAMM41, LSM2, TMEM243, DAPK1, NSUN3, CASP10, SECTM1, CLN8, DKFZp434P228, SASS6, RRP12, POM121, PRKACB, EIF6, PIR, PHLPP1, PREPL, HNRNPC, TGM2,
FTSJ1, EXPH5, IL22RA1, SLC16A1, ITGB5, ZMAT3, RNF125, GAD1, SRGAP3, NCOA3, CANT1, HAUS7, TMEM201, CCDC42, ERN1, APBB1, FAM3D, METTL16, PODNL1, PLEKHG4, TMC1, PPME1, SMYD5, SIRAL2, PRKRA,
QRICH1, MMP11, PRRG4, WWP1, SRF, SCOC, ZSWIM3, STK35, INAVA, UBE3B, PRDM15, CD109, ZNF213, GULP1, ZNF714, GTPBP1, MSRB3, ABCF1, HPS5, GRSF1, SRGAP2C, WRNIP1, TMEM184B, HIPK2, AJUBA,
MFSD2A, TMEM134, PSIP1, EXOC6B, CD19, INTS14, UBE4A, API5, TFIP11, IARS1, F3, TANK, ADM, OGG1, SLC25A51, NTAN1, DLX6, MRPL4, PLAT, STRA6, GSTP1, PPARGC1B, GBP4, GPR87, NBDY,
UFSP1, ZNF320, CRHR1, PRRC1, AHRR, TMEM154, HGS, ANXA11, H2BC4, SPIRE1, ZGPAT, VAV1, GTF2B, IPO11, LRRC73, ABCF3, RPF1, CEPT1, SCAND1, GORAB, CA8, PKN2, ARIH2, GLB1L, GLIPR1L1,
GALNT4, NEDD8-MDP1, SMG7, TNRC6A, ERMARD, DAPK3, GOLGA4, REELD1, EPS8L3, PRDM8, HOXB4, PGLS, ROMO1, ANO8, CCR9, DAG1, MKRN1, EIF4H, IGF2BP3, TTLL5, CHP1, DEF6, ATP5MC2, AUP1, GATAD1,
POLR3H, SAPCD2, PPIE, CCND2, ESRP2, NEU1, RNF44, NR1H3, CD1D, ALDH3A1, ATAD1, IL31RA, NME2, ITGA10, TXNDC15, SLC25A25, VCL, PMM1, POMK, KIAA0930, SETD6, SLC25A22, EIF3M, PEX11B, SCAF1,
IFRD1, STMP1, ITGB2, COQ10B, ABCC10, GMPPA, TRMT44, COPRS, HDAC6, F10, TAX1BP3, LPAR5, DNAH2, PARP10, CCDC174, SUCO, DTD1, TUBGCP2, TBC1D24, ZNF570, ATF1, FBXO34, VAV3, POLE2, PABPC1L,
SNRK, MIIP, MASP1, TAPBPL, MPHOSPH8, TMEM229B, ARID3B, PRR12, CTSB, E2F1, SH2D4A, SLC25A33, MKNK2, CGGBP1, PSMD13, TMEM255B, NACC1, SYNGR4, CHPT1, NFE2L2, ZBTB40, ATP6V1A, SGSM2, SCGB2B2, B3GALNT1,
MCRIP1, CNOT6L, ANKHD1-EIF4EBP3, DOK1, BTBD6, RABEPK, SLC30A10, ORC4, HIP1R, ZNF610, BET1, ADNP2, RAP1GAP, SOD1, MTX2, IMP4, ALOX12B, RDX, ZNHIT6, CCDC91, JAK2, ANKRD52, ZNF177, PI4K2A, AURKAIP1,
DDB2, ING4, RPL8, PIGW, STX3, IRF6, DYRK1A, TNS2, USP49, KLF13, ANTKMT, SKIDA1, TCTN2, POLN, LIAS, PAAF1, TRMT2A, KCNC4, CENPX, MEX3A, GORASP2, RPL11, PRKAR2B, SH2D5, TRAJ27,
POLR1G, ACO2, ZC3H4, KLRC3, SIM2, JPH3, IFT22, RSPRY1, HIPK3, STX5, ZNF333, TES, EIF2AK3, TRAV14DV4, DTWD1, TMEM218, BCL9, SIN3B, LRIF1, UTP20, PLCB3, TMEM14C, CHD8, HCCS, MYBL2,
CPNE9, UBE2F, KCMF1, OSTM1, GTF2H1, BRD9, LAMTOR4, FCRL1, NUDT17, CEP76, RAB4B, CFAP210, ZNF134, LIN9, GNLY, RIT1, MAL2, ZNF148, ALYREF, TDG, RRP1, CCNE2, ZNF776, HNF4G, STMN2,
SYCE1L, DGKZ, ENTPD8, KIF1C, FIP1L1, TEAD2, SPATA2L, TXN, ILF3, TRIQK, MRPS28, KRR1, IREB2, CCR7, SUPT3H, PPP1R35, UBL4A, ASMTL, SYK, EEF1D, MNS1, ZNF658, CDYL, GK5, HMCN1,
TRBV13, ALDOA, NTF3, THSD8, NUCB1, UTS2B, NUPR1, ZNF571, MRPS18C, FAM193A, IGF1R, YKT6, PPM1L, PDCD4, NISCH, CPSF4, RDH13, TCEANC, CNTNAP1, HEATR3, SH3BP1, TYW1B, PXMP2, VIM, PHACTR2,
FAM234A, PDIA6, EZH1, FAM149B1, FHIP2A, CFAP57, PPP4C, NDST1, KHSRP, SLAIN2, TMEM106A, FOXO1, DUSP7, YPEL5, PRPF38B, CFAP36, OGFR, PXT1, NAPA, ARPC4, TK2, SCN2A, PWP1, CDC42BPG, FBXW7,
CSTF2, YBX2, ICA1L, TRHDE, FAM228B, ITPR3, DCTD, APBB3, RPL30, FAM50B, SLC25A3, XYLB, STX4, CLDN23, EMB, BAG6, MYSM1, LDLRAD4, LONRF1, KIF16B, MAGEF1, VCAN, ATXN1L, TCN2, CCDC18,
FUT8, PTPRO, TBC1D14, MRPL10, FBXW9, GLI2, CDC42SE2, DSTN, HSPB6, YTHDC1, DEK, PTPN2, EP400, CIAO3, IBA57, HSCB, YTHDF3, NDUFB9, SIRT1, SLC30A9, MRPS18B, DYNC1LI2, HNRNPF, MEOX2, ZNF283,
SLC25A17, GPR157, RPL36AL, RBFOX2, TMEM266, KLHL6, KCNQ5, TLCD1, KDM3A, UBA6, HERPUD2, MRPL21, TRPT1, HLA-DMB, ADAMTS6, PCCB, KMT2B, ARMC9, PLAAT4, ANKMY1, BCL9L, CAAP1, PARL, TANC1, GPRASP3,
CCNG1, DOCK9, RCCD1, VAMP1, STIP1, UTP18, NPTX1, SMS, PSMA4, KIRREL3, DCAF10, LRRC23, ZFP36L1, KDM4D, NRGN, MRPL17, RNASE11, GFOD2, RALB, LARP4B, SLC2A1, LIX1L, KIF9, MRPL34, ALCAM,
ERVK3-1, ABHD5, TET1, GHRHR, SLC4A8, ZSCAN31, ZNF396, CTPS1, OSBPL2, TMEM179B, TACC3, UBAC2, NFU1, CAPZA1, PAPOLG, C2orf76, SYNCRIP, CTDSPL, KIF21B, EIF4E3, SPIB, EPHB3, CDKL5, BABAM2, SLF2,
CYFIP2, DPP8, ENKD1, PTGR2, MTMR8, MRLN, TBCD, UPP1, KLHL28, DPY19L2, SLFN14, SYNRG, TNKS, SULT1A1, TRPM4, ARHGAP33, FAM89A, EIF4A1, ZNF106, TRAF4, FBXO24, CFAP119, ZNF470, RERE, METTL13,
CCDC7, KCNV1, CNPY2, GNB4, OR51E2, PSAP, ELAPOR2, CAGE1, LRRFIP2, CYB5R4, LRRC8E, PLPP5, BOLA1, IGLV5-45, PSD4, RMDN2, NKRF, COX18, CKS1B, ATP11C, B3GNT5, NGEF, COG5, METTL18, RBBP4,
KATNA1, C1RL, ANKRD29, MGAT5, PRRC2A, AIMP1, KLK10, SPEF2, ZNF268, TMEM231, C5, DIAPH2, NOAZFP, ADAR, E2F8, NFYC, GPN3, LRRC8B, NLE1, UBL7, ST3GAL1, FABP5, PHF10, KIF20B, TUBA1C,
DDX17, CDA, BRIX1, NME1, RAB11FIP1, EDEM2, RAPGEF1, HERC6, LCA5, AKR1E2, EOLA1, JDP2, ABCA4, ASB8, LTO1, IFT70A, IGLV8-61, SCAI, IGHV3-38, NEO1, RBM48, PSMC3IP, BAZ2B, GABARAP, FGF18,
CREBRF, CABIN1, FAM167A, NEBL, CAPN7, TMEM86A, NFIB, MPPED2, LRRC36, G6PC3, ARMH4, EXTL3, TRNAU1AP, UAP1, CLEC2D, CHAC2, PADI4, BMP4, NDUFB5, DHX29, PDE4D, ATP2B4, NAGS, ALS2, HMBS,
SIGMAR1, IFITM2, TEC, CEACAM7, MAP4K1, ZNF595, ZNF781, TMEM141, SHISA4, ANXA2, AGTRAP, ADI1, PFN3, OXLD1, TIMM17B, PREB, RELL2, RNMT, VPS45, TMEM126B, ST7, CIBAR1, FBXO45, ALDH1A3, VMP1,
IL1R2, LYRM4, CETN2, EFNB1, TPRKB, HOXC10, CD28, UBLCP1, GABRB2, AAMP, REL, SRRM1, NWD1, KIAA0319L, PLXNB1, SURF1, NTN1, ITGA7, SELENOW, SEC23IP, PDGFA, NDUFS6, CHKB, CCDC117, RBM18,
SUCLA2, HNRNPU, S100A3, VGLL4, ECH1, ACP2, RARS2, FBXL19, RNF220, ZNF839, SEC22A, PIP5K1C, TGFB1, COMMD5, PCSK9, TMC5, MRPS6, TMEM183A, ERCC1, ZBTB3, FLAD1, DLL4, SP6, IGKV2-30, RPRD1B,
DMAC1, CCT6A, RPS14, TOMM40L, USP21, PIGQ, RPS6KA2, ZMYND19, UBL3, FGF9, EID2B, PAQR4, RANBP9, NBL1, COPB2, DNAL1, URM1, GLOD4, NLN, TMCC2, CDNF, GALNT6, AMDHD1, MAPK9, SEPTIN7,
GPR161, GCH1, STYXL1, TIAM1, RAE1, FAXDC2, ANGPTL6, THOC1, PLEKHA5, TRERF1, NENF, PCMTD1, WDR25, LRATD2, ARMC8, PSMD12, COX10, TMEM223, INO80B-WBP1, EFCAB11, LTBP4, NCK1, OCSTAMP, TOMM20L, USPL1,
GKAP1, BCAS2, TTC9C, P2RY12, SAT2, CTNNA1, C6orf118, MAN2B2, TEX19, BTBD7, NUBPL, PHF1, NME5, TMT1B, SSBP4, RANBP17, SDHAF3, RBM12, CD79A, KIF23, ZNF606, IDE, ARHGDIA, TTC23, SRC,
ARFGEF2, DPCD, APBB1IP, C1GALT1C1, ADAMTS14, PDX1, BRMS1L, NTPCR, ZNF644, SDHA, PRAME, VAMP8, ENTPD6, RNF168, RAI14, DENND10, APOBEC3G, ODAD1, CDADC1, SOAT2, CDC42SE1, MSANTD3, DUSP13B, CNGB1, COL13A1,
LSM12, ZNF37A, TMUB2, GTSE1, MCM2, NBPF11, FTCD, DYRK2, NUDC, GGNBP2, CD2BP2, MTA1, HSD11B1L, COPS9, TYMP, CLN5, ALKBH5, ZNF544, NHEJ1, KLLN, NDRG4, RAP1B, ADARB2, CYBRD1, ANO9,
C7orf25, TSEN2, PIGL, WNT5A, SLC22A11, TARBP1, SF1, CDS2, ACTMAP, TUBB8, ATP6V1C1, ARHGAP26, ZNF79, ZNF670, SDF2L1, SORL1, ULK1, ZNF687, RBPMS, HJURP, MTREX, MRPL37, PAK1, MED13L, DYNLL1,
TOR4A, FRMPD1, ZPR1, GSTM4, EFCAB14, MTFR2, R3HCC1, XRN1, RLIM, PINK1, YIF1A, COPS4, PLEKHH3, CC2D1A, TTC5, PKP3, TXLNB, MTFR1L, KIFAP3, USP15, KCNH3, MPZL1, TENT5B, NUP188, FEZ2,
GABARAPL1, PTPA, H2AC6, ACOX2, FAM131C, PGAP2, VPS29, CTBP1, ENHO, CHST15, RAI1, FASTKD5, LRP1, BNIP2, EPB41L5, SEC23A, SDHB, MAN2A1, PPIF, IDH2, ING1, ETV1, PCDHGA11, GTF3C3, BRD1,
RPL31, ARHGEF7, VAMP4, BBS4, DPYSL3, PIGH, RUNDC3B, SLC61A1, DCPH1, HIGD2A, UGT8, HPS4, ARID1B, SVIP, GSTO2, AIRIM, CLCC1, UQCRQ, TTC31, DNMT3A, FKBP8, SETD1B, ANKRD36C, RAPGEF3, STAMBPL1,
BICD1, MTCL1, IKBIP, PNRC1, PRKD3, COMMD7, TVP23A, PCSK7, SOHLH2, ZNF410, CMTR2, CDC14A, NAPB, ZNF664, XRCC3, MYO1E, TRIOBP, GMFB, MYO15B, DTX3L, TTC22, SVBP, SEC31A, APBA3, TMEM106B,
PCDHA13, EPS8L1, FAR2, MATCAP2, MARCHF4, KRT10-AS1, CETN3, NT5DC2, HBEGF, P2RX1, EPM2AIP1, GOLM2, ATP5MC3, SANBR, PNKP, CDKN2B, ELP6, HDDC3, RNF175, RPL23, FRA10AC1, PPARD, KDF1, VARS1, PCDHAC2,
MCAT, CFAP298, ARG2, SF3A3, NCAPD2, DHX38, HEXD, IL18R1, BRI3BP, SNTB2, MCFD2, RSPH9, ARPC5, KIFC2, ZNF638, SLC39A8, BTN3A3, DISC1, ANKRD63, GNAI1, RNF223, HYKK, P3H1, CLEC2B, PTRHD1,
CD40, PRXL2C, LTB4R, JOSD2, DLGAP1, LARP1B, KIAA0586, NCK2, NHP2, UBR7, TNFRSF13B, CTBP2, MOK, STXBP5L, UTRN, HES7, NR4A2, SPCS2, CD58, ARHGAP18, ERRFI1, B4GALT6, MCM3, HOXB5, CEP128,
ZBTB7C, DPP4, MED20, ADTRP, DR1, HROB, ESYT1, RBM3, TPM2, METTL15, SLC30A3, KLF7, MRFAP1, IRGQ, LRP8, PEMT, SLC22A15, REEP6, ECI2, GPRIN1, MNX1, CYP24A1, YIPF1, TULP3, MAGEL2,
PSME3IP1, H2AC25, MYH10, ADAMTS15, ZNF813, ZYG11A, ZNHIT1, SETDB2, NDUFA1, KIF18A, IPO8, SHARPIN, PANX1, CCDC77, NMRK1, HINT3, PDE3B, NUAK1, ZC3HAV1, TRAF3IP3, ALDH1B1, AHCTF1, GNA14, LRTOMT, LAMB4,
SH3TC1, GSDME, FLNA, NOL3, ATP6V1H, SH3GL3, RB1CC1, PRAF2, IQANK1, MTO1, GBA2, VXN, FEM1A, CLEC7A, ZNF43, GALNT1, DSG3, LYPD3, UBE2L6, ASPH, SLC29A1, CSRNP2, PTPN21, RO60, CLLU1,
LYPD8, PTGR3, LPCAT3, DDIAS, ALG2, GRAMD1A, BCL2L15, MT-ND3, RNF149, ISX, SNX15, RIDA, STOML1, SMAP2, SLC2A11, GPR141, ZFHX2, GORASP1, FKBP14, SHOX2, OTOP2, SMC2, ZNF564, PLA2G2E, ABCD2,
FZD2, LGR6, CSK, DNMBP, LY9, SUGP2, BCL3, TCAF1, LRRC20, BST2, RABAC1, PODXL, SCAF11, EEF1E1, DYNLL2, DHRS7, MMP24OS, PPWD1, RTP3, CARM1, UTP3, ANTXR2, HOXC9, METTL23, CLDN3,
LTA, GUCY2C, TNFSF9, DTNBP1, TSEN15, CARINH, FGF1, PAX5, SEMA6B, CORO7-PAM16, TSGA10, ANKRD46, DET1, MBOAT2, DHX16, SPATA24, ABHD14A-ACY1, KLK15, ZNF700, FGFRL1, TCEANC2, TPK1, CHTF8, MPZL3, TRAP1,
MED21, CTNNBIP1, THAP7, CCDC63, GPS1, ZC3H14, FUZ, ANKRD13A, KDM3B, AURKA, FGFR1, ETV6, ECHS1, INF2, ZNF100, PAIP2, PDXK, SYNE4, TMOD1, DNAJB5, DNAJC13, ANKS4B, WDR4, ABCC3, ANO6,
TUBB4A, SGTA, TMEM37, CCDC12, KITLG, IFIT3, FAM107B, NDUFS3, SMTNL1, JPT1, TMEM62, DDX1, DECR2, UNC119, HOXB6, DGCR8, MAFK, MAPK8, CHAC1, ZFP69, ARHGEF3, ZFAND2B, SH3KBP1, EEF1AKMT2, MCM7,
TANGO2, SLC67A2, CNBP, GPBP1, CPT1B, MACROD2, SLC35B1, SCIN, CDR2, EVI2A, SREBF1, MFAP3L, ADIPOR1, TERF2IP, TMEM259, CD180, AAR2, RPS6KA1, CCDC8, CD81, IFNA4, SLC35A1, MYO18A, RTCA, ENSA,
PSRC1, EIF4G1, CACNA1A, FBXL3, FIBP, EIF4A2, CCNJ, SAT1, PIGC, ZBTB22, FOXJ3, STAU1, ORC5, GGN, TMEM263, CCDC126, SERINC3, PAX9, TCEA1, LSM10, GPAA1, PABPN1, WWP2, PBLD, FURIN,
GPR55, CEP112, FMO1, TMEM35B, RNF20, BAZ2A, ABCE1, DRG1, ANKRD9, REST, ZNRD2, CLIC1, SLCO5A1, TRIP10, KMT2A, OXR1, FGFR4, ZNF519, GFI1B, TBXT, C16orf95, RTN3, RCAN3, CHML, PRSS12,
SP140L, MIP, RPS6, PTCH2, WHAMM, SLC20A1, FLVCR1, RTN2, CA11, TRAPPC6B, NPHP4, NF2, ZNF292, VIL1, PEX14, PCNA, TMEM64, ZNF561, BCR, NVL, RBMX, KLF10, HAVCR2, TLCD4, PRSS8,
INTS7, CHN2, ZNF212, REEP3, CHRNA6, KLF2, IL34, RIC1, PARP4, BBS1, GBE1, AMMECR1L, EPB41L2, DUSP22, SH3RF2, DHPS, CIITA, SS18, GPCPD1, KPNA7, GPRC5A, GPX4, ERICH1, CDK3, MORC2,
UNC13A, PCDHA5, SCUBE1, SLC16A14, MTRNR2L1, FBXO4, FLVCR2, MAT2A, BET1L, CSNK2A1, ZBTB43, SRSF11, RIMS2, RNF8, UFSP2, NPHP3, PURB, CRADD, KCNG3, TMEM33, FBXO33, MRPL18, IL15RA, TMEM177, KRI1,
PRKRIP1, MYO1H, PNN, PNO1, AP1AR, FLOT1, GLS, ZC2HC1C, SSR1, BCL7B, CYTIP, MAEA, TEX15, SSH1, RPL10A, WDR1, CACNA2D1, TGIF1, BAG1, NBEAL1, TNRC6B, TXNL4B, VIPAS39, RPS17, UNC5A,
POLD4, GEMIN8, WAPL, HOOK2, FEM1B, FECH, RANBP2, CPOX, TLK2, B3GNT4, PIAS1, VAMP2, TRAF7, ANO1, METTL26, STPG4, EDEM3, ACTRT3, SLC19A2, TWNK, SETD2, B4GALT2, TTC9, VAMP3, CDCA2,
LCA5L, GTF2F1, CPEB1, RAB6B, DYM, SSH2, PSTPIP2, SAMD12, SFR1, TNPO2, ATP5MG, CRKL, PSMB8, ATG5, KLHDC10, TPST1, ARHGEF2, GDF15, LAMTOR2, RXRA, AGPAT4, CABYR, ARHGEF17, STK33, MSH5,
GLRX2, ZNF7, COLEC11, EPHA4, NFIX, CNP, CCDC57, GRIA1, B3GNT9, ZNF256, SLAMF7, AP1M2, SELPLG, RGCC, ZBTB24, NFKBIA, TFB1M, FIGNL1, FBRS, YDJC, GFOD1, VPS51, GABRA1, GBA1, USP7,
CEP135, STT3A, CXCL8, WDR59, ZNF419, DGKD, APOBEC3D, BBX, CGN, TBC1D30, TMEM45A, SAXO5, MAX, RALGPS1, AP1S3, SEMA7A, PEAK1, ATP5MJ, CD72, CFAP97, MED23, TMED7, PRR7, GNB2, C17orf113,
DDIT3, C1orf159, ZNF235, PPP1CC, LRP5L, AMFR, USH1G, REX1BD, FANCA, CHD4, MED4, CDK18, MTPN, INTS10, CD9, ISG20L2, NDUFAF1, RELT, FASTKD3, IKZF5, SLC7A11, PPP1R13B, BTBD1, HILPDA, F2R,
MED24, ATP9A, UCKL1, ENDOG, PWWP3A, TOMM20, TSEN54, TRIM6, MAP3K20, ZNF267, EFNA4, PHF20L1, GRB7, CAPS2, EPHB4, FBLN1, CDC42, SFTA2, RAB6A, ITGAL, PDE6A, DUT, NSMCE1, TATDN1, LSM5,
CCDC38, FNTA, SWSAP1, TRAF3, DNAJC24, CLN6, TRIT1, DMAC2, ENPP5, UTP23, CSF2RB, MICALL1, FDX1, AKAP10, IAH1, ZNF785, DYRK4, TRIM15, RPL27A, CRLF3, CCDC171, RBP7, WDR62, LSM6, MAPKAPK5,
SPRYD4, LGALS3, PCDHA10, SNRPA1, TMEM200A, AASS, CADPS2, METTL25, PARD3, CACNB3, MRPS25, EDN1, BICRA, RNF2, STIMATE, DENND1A, MED22, ENO4, PATL2, IGLV3-21, LNPEP, POLR1E, PPP2R3B, PRICKLE1, DYNLT3,
HABP4, NPNT, E2F6, RUVBL1, GPAT3, EIF2B4, MARCHF7, MAGI1, ZNF211, SUV39H1, MANSC1, INPP5K, DBP, PARK7, ZFPM1, EHBP1, ZNF674, OSCP1, BMERB1, NUDT16, ATRX, STK40, SLC1A2, SIRT7, BMP1,
CFAP299, PAK2, CDO1, ZNF692, TAF4, SPATA17, ZNF485, EDF1, MBD3L1, CHD2, LHX4, TBC1D17, NMT2, SGPL1, MRPL57, LANCL2, ECI1, NAMPT, TPST2, HEY1, TINF2, TNPO1, PSMD6, DLAT, RAB11FIP4,
TMEM63B, CCDC191, OLFM1, F2RL1, NMU, WNK4, CXorf58, ACBD3, KCNT2, ZDBF2, RHOG, CPEB2, ZNF593, CA2, PSME2, CDK13, CCDC93, PIP4K2C, ELOA, NFXL1, MKRN2OS, CD2, PTGES3, YRDC, TGIF2-RAB5IF,
ZNF175, CENPT, CNTD1, NPHS1, RAET1G, ZC3H10, ARMC7, FOXP1, TMEM17, GRHL3, MICU1, TIPARP, ARFIP2, PADI1, HORMAD1, LINC03040, CXorf66, SFXN2, PNPO, MYRFL, THAP9, PCGF5, DOCK10, MIR1915HG, ANKRD24,
LMF1, TRRAP, LY6G5C, DGKB, TP53I3, PSMD3, NPFF, FBXO5, BBS5, PQBP1, SARDH, RGP1, TOPORS, HSD17B12, MAGI3, LRRC58, MIEN1, PELO, FBXL2, IL12RB2, SMIM10L2A, DDX5, BLCAP, RETREG3, PEPD,
CFAP53, ZNF780A, TEAD4, CDK4, FAABTP, TAOK2, SLIT3, ZBED3, CALM1, TNS4, DPP3, MYG1, SPAG9, LINC02961, KLHL12, KAT5, YARS1, PLCL2, RASSF6, CSE1L, FOXJ1, SIK3, IGFBP3, CHPF, C2CD5,
SLITRK6, MPC1L, KCNJ1, POP4, RNASEH2A, HAS3, ID3, ANK2, APC, SNX3, H2AC7, SFT2D2, RNF115, CACNA1S, FGD2, TOLLIP, NCOA1, ZFP30, FNDC5, CPAMD8, SLC9A1, RNF138, ELAC1, SOS1, KMT5C,
ZFYVE27, ABCA2, BORCS7-ASMT, RHOQ, CYTH4, BRD10, CPLANE1, PANK2, NKAIN1, RIPOR1, LRRC56, UBE2E3, RAD51C, GLYR1, SLC44A1, LEFTY1, MCCC1, NPIPB2, RAB20, NBN, POLR2J, DHCR24, ENC1, H1-10, MYLIP,
PPP1R13L, AASDHPPT, ANKRD13C, HUWE1, POGLUT1, CEACAM19, GRIN2B, HORMAD2, ZER1, PMS1, RGMB, MVB12B, PRH1, CDK2AP1, ETS2, CACTIN, POM121C, SMIM12, CDCA4, SFI1, SP140, TMEM248, DDX11, IFNAR2, C4orf33,
PKDCC, CLSPN, RNF215, GFER, MAP4, SLAMF6, EIF3F, UQCC5, TMEM79, ZNF160, PIGX, EIF2S2, GPATCH3, LAMTOR5, RNASE4, H1-5, XPO7, DLG5, RP9, OSBP, PITPNM1, KPNA1, PNPT1, IGFBP6, TLR10,
PURA, SPRTN, ZFP14, STK38, SOX12, UNK, LIN7C, SDF4, MED27, NADK, NOTCH1, EPB41L4B, RASSF9, FAM24A, UBE2J2, SRD5A3, B3GNT6, HERPUD1, MCTP2, RBM38, WASHC5, SMARCAL1, SSR2, BMP6, RAB2B,
IFIH1, NSMCE2, RNPC3, VCPKMT, DTX4, CTAGE1, ZGRF1, ROCK2, CCDC15, FAM120C, WBP2NL, SLC25A11, MRPL52, ZNF684, RNF208, CCNDBP1, DHRS1, STAT6, AKAP13, FOXP4, TSPAN17, POLR1A, METAP1D, TPD52, PLXNC1,
SSR3, YIPF7, PLBD2, CDKN1B, PLOD1, C1orf35, ZNF786, TRMT10B, GINS2, PTPN7, CHMP4A, TCFL5, MSANTD2, TRAPPC4, ZNF823, TBC1D9B, TBL3, TSPAN19, EIF3B, TMEM250, RIC8A, C5orf34, BRF1, C7orf57, FLI1,
RMDN3, PPP6R1, RNF19A, MAP3K8, OR10Z1, TRIM32, THAP2, COL18A1, SLFN11, ARSA, FZD10, HEMK1, ZFP62, HNF4A, IRF2BP1, DPM3, PHKA2, BIN3, RUBCNL, GUSB, SPC25, RICTOR, ZNF831, DENND6A, ING2,
IFI30, GPALPP1, C5orf63, HEATR6, MAPK11, AZIN1, HK1, MEIS2, ZNF302, ADGRA2, KSR1, TRPV2, KALRN, CEP290, EOLA2, CBY2, SLC15A3, THOC2, GMNN, KCNAB3, MAPRE2, ZNG1C, DOK3, FAM169A, RTL10,
SLC35E1, DHRS7B, SYTL4, HESX1, MISP, ZNF276, TRAJ42, ATP2A2, WDR37, RRS1, MIER2, SREK1, ANKRD16, GUK1, ATP6V0B, ADAM29, BOD1L1, TTC39A, CD247, COXFA4L2, GPAT4, JARID2, ZNF423, RC3H1, ANKZF1,
MPST, LRPPRC, LETMD1, GPNMB, CEP131, PPAT, THNSL1, CCNJL, TMEM219, AGL, RPL14, KPNA5, TSPAN6, SPOP, RABGGTB, IKZF3, SRI, WDR87, FAM220A, GRIK4, GDAP1, PACSIN3, ATP6V0D1, AGAP3, NAAA,
XAB2, DSC3, STX16-NPEPL1, GATD1, HS6ST1, CMTM7, SERP1, PSMC6, SSRP1, TRIM6-TRIM34, MCM10, CNEP1R1, KIR3DX1, ZNF558, SCARB1, CCNYL1, EGR2, QSOX2, GNAQ, LRRC45, PLEKHO2, POF1B, SRCAP, SLC25A38, PSMC1,
XPOT, DHX57, MPC1, PTK6, MST1R, ZMYM6, TTC13, MTSS1, PNP, SGCB, TLR5, TRAF2, ADCY7, BHLHE41, FAM185A, SMARCC1, HNRNPK, CCM2L, POFUT4, ELK4, INTS6L, RNF6, DIXDC1, PKD2L2, FASTK,
NAP1L5, GRHL2, HYCC2, CALCOCO2, PDCD2L, ACP6, TRAV22, IGLV7-46, USP33, LARP4, A1BG, SMPD2, PTGER4, TOMM6, ST8SIA4, IQSEC2, IQCB1, ANXA6, NCKAP1, CEACAM5, CNR1, SLC25A29, SEMA4F, LBR, MYBBP1A,
SMARCA2, RAG1, SH3BGRL3, DCLRE1C, SNRNP27, HELB, COMMD10, BICDL2, CLEC16A, ZNF555, LRRC24, IGLV1-47, SPHK1, NIBAN2, PIDD1, PPT2, ST13, UBC, NEURL1B, ABCA7, SNRPD2, TANGO6, BTN3A1, PXDC1, PLA2G12A,
TRIP13, WDR45, ACY3, MRPS11, NRBP2, WWC1, PNRC2, COPS8, F8, SLC25A32, PIN4, STX10, LMBR1L, MGP, TNFRSF13C, CLCN4, C14orf93, RIPK4, KIF27, SCNN1A, TMPO, LPAR2, ZNF585B, SLCO1B3, JMY,
SAE1, UBR5, SMUG1, IGKV5-2, CCL5, EAF2, GPR37, PTRH2, DCDC2, ZNF600, FZD3, UBL5, SLC60A2, MAGT1, BCCIP, NEK6, LSM3, PIGK, FAAP24, FOXC1, MT-ND4, SPSB1, POLR2F, HSPA4L, BDKRB2,
NTMT2, UGDH, SLC6A1, LRCH3, MRPS5, CISD2, AP3S1, GCAT, CPSF6, MEAK7, SF3A2, PRR36, PDZD11, CSNK1G2, BSCL2, PPAN, YTHDC2, NET1, GLYCTK, BRAP, B4GALT3, FTH1, TCTN1, USF2, SIL1,
NOG, GPX1, FAM184A, IKBKB, ATP6V1E2, LGALS8, LUZP1, ZNF629, PLS1, ATP6V1G1, ZFC3H1, DGAT2, POLR1H, BMP8B, CAMKK2, MAP3K11, SLC38A10, ARL4A, ACTR2, NUAK2, LYSMD2, DERL2, SYT7, HARS1, PARM1,
LRRK2, IRF2, ZNF420, C12orf57, XPO5, C8orf82, PDCD6, MRPS31, NSG2, ZNF594, CBR4, RPUSD2, ARHGAP32, MSH6, SHLD2, EZH2, NRAS, MAPK1IP1L, BDNF, EIF3G, MBNL2, WASF3, TNFSF13B, ABCD4, ZNF274
